Bent long bone
Homo sapiens, Human Phenotype Ontology gene annotations

A developmental defect of a long bone, such as the femur or the humerus, characterized by a sharply curve deviation located in the diaphysis (shaft) of the bone.

Identifier: HP:0034530
Synonyms: Angulated long bone
Parent terms: is a Abnormal long bone morphology

Genes with this phenotype in their diseases (1):
- FGFR2 (fibroblast growth factor receptor 2): bent bone dysplasia syndrome 1 (OMIM:614592, 4/4)
